Compound: WAY-345262
Species: Homo sapiens
Database: Probes & Drugs

Targets (8):
- L3MBTL1 (L3MBTL histone methyl-lysine binding protein 1): biochemical pActivity 4.4
- MCL1 (MCL1 apoptosis regulator, BCL2 family member): biochemical pActivity 5.29
- POLB (DNA polymerase beta): biochemical pActivity 4.75
- MAPT (microtubule associated protein tau): biochemical pActivity 4.85
- ALDH1A1 (aldehyde dehydrogenase 1 family member A1): biochemical pActivity 4.6
- FFP: biochemical pActivity 4.5
- MEN1 (menin 1): biochemical pActivity 4.6
- KMT2A (lysine methyltransferase 2A): biochemical pActivity 4.6
